negative regulation of syncytium formation by plasma membrane fusion
Canis lupus familiaris, Gene Ontology annotations

Any process that decreases the frequency, rate or extent of the formation of a syncytium, a mass of cytoplasm containing several nuclei enclosed within a single plasma membrane, by the fusion of the plasma membranes of two or more individual cells.

Identifier: GO:0034242
Parent terms: is a negative regulation of cellular component organization; is a regulation of syncytium formation by plasma membrane fusion
Regulates: negatively regulates syncytium formation by cell-cell fusion
Child terms with annotated genes: negative regulation of myoblast fusion (2)
Aspect: biological process
Evidence codes: IEA electronic annotation

Genes annotated directly (1):
- RAPGEF3 (Rap guanine nucleotide exchange factor 3): involved in, IEA

Further genes annotated to more specific terms (2):
- CFLAR (CASP8 and FADD like apoptosis regulator)
- TMEM182 (transmembrane protein 182)
